# broad specificity oxidative DNA demethylase activity

Organism: Drosophila melanogaster
Source: Gene Ontology annotations
Aspect: molecular function
Evidence codes: IBA biological aspect of ancestor; IEA electronic annotation; ISS sequence or structural similarity

Catalysis of the reaction: a methylated nucleobase within DNA + 2-oxoglutarate + O2 = a nucleobase within DNA + formaldehyde + succinate + CO2. Catalyzes oxidative demethylation of the DNA base lesions N1- methyladenine, N3-methylcytosine, N1-methylguanine, and N3- methylthymine. Can also act of RNA.

Genes annotated directly (1):
- AlkB (AlkB): enables, IEA; ISS; IBA

Identifier: GO:0035516
Synonyms: 2-oxoglutarate-dependent DNA demethylase
Parent terms: is a 2-oxoglutarate-dependent dioxygenase activity; is a DNA demethylase activity
